Organism: Caenorhabditis elegans
Source: WormEnrichr library Coexpression Predicted GO Biological Process 2018
Set type: genes predicted for the term from their co-expression with genes already linked to it

Genes (173):
abts-3, ace-2, acn-1, acy-1, acy-3, aex-3, ajm-1, alg-1, apa-2, apl-1, asd-2, atgp-1, B0198.3, bar-1, blmp-1, bug-1, C24A8.6, camt-1, cca-1, ccb-1, cdk-14, ceh-18, cfi-1, che-3, clip-1,
cpna-1, cpna-5, cst-2, daf-12, daf-5, deb-1, dep-1, dgk-1, dlk-1, dre-1, dyc-1, dyn-1, dys-1, eef-1A.2, eff-1, egl-10, egl-13, egl-15, egl-19, egl-2, egl-30, egl-44, egl-8, eps-8, exc-5,
exc-7, F21D12.3, F43B10.1, F54D1.6, feh-1, frm-3, gbb-1, gid-2, gpb-1, grh-1, gsa-1, hda-4, hif-1, hlb-1, hlh-30, ist-1, jac-1, jmjd-3.1, jph-1, kcc-2, kin-1, kin-2, kin-20, kin-29, kin-36,
klc-2, lad-2, ldb-1, let-756, lgc-39, lin-14, lin-17, lin-18, lin-2, lin-59, lrch-1, madd-2, mca-2, mec-1, mig-6, mlk-1, mrp-1, myrf-1, myrf-2, nep-2, nhl-1, nhr-3, nlg-1, olrn-1, par-1,
pat-12, pat-2, pde-4, peb-1, plc-1, plx-2, pry-1, ptl-1, ptp-3, qui-1, rbf-1, rei-2, rfip-1, rig-6, rrc-1, sad-1, saeg-1, sem-4, set-30, shn-1, slo-1, slo-2, sma-9, soc-2, sup-37,
svh-5, syd-1, syg-1, syg-2, tag-343, tax-6, tmc-1, tom-1, tpa-1, tsp-14, ttx-1, tub-2, twk-8, uig-1, unc-10, unc-103, unc-104, unc-115, unc-13, unc-14, unc-18, unc-2, unc-36, unc-41, unc-43,
unc-44, unc-49, unc-51, unc-52, unc-53, unc-64, unc-68, unc-7, unc-70, unc-73, unc-79, unc-80, unc-82, unc-83, unc-9, unc-96, vab-19, vhp-1, zag-1, ZC190.4, zfh-2, zfp-1, zoo-1

Gene list: regulation of defense response to bacterium, incompatible interaction (GO:1902477)
